Organism: Xenopus tropicalis
Source: Gene Ontology annotations
Aspect: biological process
Evidence codes: IBA biological aspect of ancestor; IEA electronic annotation; IMP mutant phenotype; ISS sequence or structural similarity

Genes annotated directly (2):
- dcaf13 (DDB1 and CUL4 associated factor 13): acts upstream of or within, ISS
- rpsa (ribosomal protein SA): acts upstream of or within, IMP PMID:30337486

Genes annotated directly: acts upstream of or within, IEA (34):
bop1 brix1 bud23 ddx21 dimt1 dis3 drosha eri1 fbl ftsj3 gemin4 las1l LOC116410964 mphosph10 pdcd11 pin4 pop7 ppan pwp1 rbfa rpf1 rpf2 rrp15 rrp1b rrp8
tbl3 tfb1m tsr3 utp11 utp14a utp18 utp25 wdr55 ybey

Genes annotated directly: acts upstream of or within, IEA | involved in, IBA (5):
esf1 imp4 utp15 wdr18 wdr36

Genes annotated directly: involved in, IBA (18):
- nop53 (NOP53 ribosome biogenesis factor)
- ddx10 (DEAD-box helicase 10)
- nol6 (nucleolar protein 6)
- pih1d1 (PIH1 domain containing 1)
- mrto4 (MRT4 homolog, ribosome maturation factor)
- ebna1bp2 (EBNA1 binding protein 2)
- pop4 (POP4 homolog, ribonuclease P/MRP subunit)
- pih1d2 (PIH1 domain containing 2)
- rps7 (ribosomal protein S7)
- ddx1 (DEAD/H-box helicase 1)
- pelp1 (proline, glutamate and leucine rich protein 1)
- rps27 (ribosomal protein S27)
- imp3 (IMP3, U3 small nucleolar ribonucleoprotein)
- lyar (Ly1 antibody reactive)
- rrp7a
- rps27l (ribosomal protein S27-like)
- pop5 (POP5 homolog, ribonuclease P/MRP subunit)
- bysl (bystin like)

Further genes annotated to more specific terms (91):
- abt1 (activator of basal transcription 1)
- bms1 (BMS1, ribosome biogenesis factor)
- c1d (C1D nuclear receptor corepressor)
- ddx18 (DEAD-box helicase 18)
- ddx52 (DEAD-box helicase 52)
- dhx37 (DEAH-box helicase 37)
- dkc1 (dyskeratosis congenita 1, dyskerin)
- eif6 (eukaryotic translation initiation factor 6)
- emg1 (EMG1 N1-specific pseudouridine methyltransferase)
- eri2 (ERI1 exoribonuclease family member 2)
- eri3 (ERI1 exoribonuclease family member 3)
- exosc10 (exosome component 10)
- exosc2 (exosome component 2)
- exosc3 (exosome component 3)
- exosc7 (exosome component 7)
- exosc8 (exosome component 8)
- exosc9 (exosome component 9)
- fdxacb1 (ferredoxin-fold anticodon binding domain containing 1)
- gar1 (GAR1 homolog, ribonucleoprotein)
- kri1 (KRI1 homolog)
- LOC100488585 (proteasomal ATPase-associated factor 1)
- LOC101733645 (proteasomal ATPase-associated factor 1-like)
- LOC116406508 (proteasomal ATPase-associated factor 1-like)
- LOC116408633 (proteasomal ATPase-associated factor 1-like)
- LOC116408634 (proteasomal ATPase-associated factor 1-like)
- lsm6 (LSM6 homolog, U6 small nuclear RNA and mRNA degradation associated)
- mak16 (MAK16 homolog)
- mettl15
- mettl16 (methyltransferase 16, RNA N6-adenosine)
- mettl25b (methyltransferase like 25B)
- mettl5 (methyltransferase 5, N6-adenosine)
- mphosph6 (M-phase phosphoprotein 6)
- mrm2
- mtrex (Mtr4 exosome RNA helicase)
- nat10 (N-acetyltransferase 10 (GCN5-related))
- nhp2 (NHP2 ribonucleoprotein)
- nob1 (NIN1 (RPN12) binding protein 1 homolog)
- nol10 (nucleolar protein 10)
- nol11 (nucleolar protein 11)
- nol9 (nucleolar protein 9)
- nop10 (NOP10 ribonucleoprotein)
- nop14 (NOP14 nucleolar protein)
- nop2 (NOP2 nucleolar protein)
- nop9 (NOP9 nucleolar protein)
- nsa2 (NSA2, ribosome biogenesis homolog)
- nsun3 (NOP2/Sun RNA methyltransferase family member 3)
- nsun5 (NOP2/Sun RNA methyltransferase 5)
- nsun6 (NOP2/Sun RNA methyltransferase 6)
- pak1ip1 (PAK1 interacting protein 1)
- pes1 (pescadillo ribosomal biogenesis factor 1)
- pwp2 (PWP2, small subunit processome component)
- rbm34 (RNA binding motif protein 34)
- rcl1 (RNA terminal phosphate cyclase-like 1)
- rexo5 (RNA exonuclease 5)
- riok1 (RIO kinase 1)
- riok2 (RIO kinase 2)
- riok3 (RIO kinase 3)
- rpl35 (ribosomal protein L35)
- rpl37 (ribosomal protein L37)
- rpl7 (ribosomal protein L7)
- rpl7a (ribosomal protein L7a)
- rpl7l1 (ribosomal protein L7 like 1)
- rpp40 (ribonuclease P/MRP 40kDa subunit)
- rps13 (ribosomal protein S13)
- rps16 (ribosomal protein S16)
- rps19 (ribosomal protein S19)
- rps21 (ribosomal protein S21)
- rps28 (ribosomal protein S28)
- rpusd1 (RNA pseudouridine synthase domain containing 1)
- rpusd2 (RNA pseudouridylate synthase domain containing 2)
- rpusd4 (RNA pseudouridylate synthase domain containing 4)
- sart1 (SART1, U4/U6.U5 tri-snRNP-associated protein 1)
- sde2 (SDE2 telomere maintenance homolog (S. pombe))
- slx9 (SLX9 ribosome biogenesis factor)
- snu13 (small nuclear ribonucleoprotein 13)
- srfbp1 (serum response factor binding protein 1)
- tfb2m (transcription factor B2, mitochondrial)
- trmt112 (tRNA methyltransferase subunit 11-2)
- tsr2
- urb1 (URB1 ribosome biogenesis 1 homolog (S. cerevisiae))
- utp3 (UTP3, small subunit processome component)
- utp4 (UTP4 small subunit processome component)
- utp6 (UTP6 small subunit processome component)
- wdr12 (WD repeat domain 12)
- wdr3 (WD repeat domain 3)
- wdr43 (WD repeat domain 43)
- wdr46 (WD repeat domain 46)
- wdr53 (WD repeat domain 53)
- XB5934250 (uncharacterized XB5934250)
- zcchc4 (zinc finger CCHC-type containing 4)
- znhit6 (zinc finger, HIT-type containing 6)

GO term: rRNA processing
Any process involved in the conversion of a primary ribosomal RNA (rRNA) transcript into one or more mature rRNA molecules.
Identifier: GO:0006364
Parent terms: is a RNA processing; is a rRNA metabolic process; part of ribosome biogenesis
Child terms with annotated genes: rRNA modification (27); maturation of 5.8S rRNA (31); maturation of LSU-rRNA (25); endonucleolytic cleavage of tricistronic rRNA transcript (SSU-rRNA, 5.8S rRNA, LSU-rRNA) (16); maturation of 5S rRNA (1); rRNA 5'-end processing (8); maturation of SSU-rRNA (43); rRNA 3'-end processing (13)
